# RAS and bradykinin pathways in COVID 19

Organism: Homo sapiens
Source: Harmonizome dataset WikiPathways Pathways 2024
Set type: pathway
Association: protein-pathway associations from curated pathways
Measurement: association by literature curation

Genes (29):
- PRKG1 (protein kinase cGMP-dependent 1)
- AGTR1 (angiotensin II receptor type 1)
- CPN1 (carboxypeptidase N subunit 1)
- MAPK1 (mitogen-activated protein kinase 1)
- CYP24A1 (cytochrome P450 family 24 subfamily A member 1)
- BDKRB1 (bradykinin receptor B1)
- F12 (coagulation factor XII)
- NFKB1 (nuclear factor kappa B subunit 1)
- KLK1 (kallikrein 1)
- SERPING1 (serpin family G member 1)
- BDKRB2 (bradykinin receptor B2)
- AGT (angiotensinogen)
- RHOA (ras homolog family member A)
- AGTR2 (angiotensin II receptor type 2)
- NOS3 (nitric oxide synthase 3)
- NOS1 (nitric oxide synthase 1)
- IL1B (interleukin 1 beta)
- IL1A (interleukin 1 alpha)
- ACE2 (angiotensin converting enzyme 2)
- KLKB1 (kallikrein B1)
- REN (renin)
- TNF (tumor necrosis factor)
- KNG1 (kininogen 1)
- VDR (vitamin D receptor)
- ACE (angiotensin I converting enzyme)
- SERPINE1 (serpin family E member 1)
- CYP3A4 (cytochrome P450 family 3 subfamily A member 4)
- ROCK1 (Rho associated coiled-coil containing protein kinase 1)
- NPR1 (natriuretic peptide receptor 1)

Link: https://www.wikipathways.org/pathways/WP4969.html
